# Infective cystitis

Organism: Homo sapiens
Source: DisGeNET, all sources
Class: Disease or Syndrome

Score below 0.1, mostly text-mined (106):
- AMBP (alpha-1-microglobulin/bikunin precursor)
- MT-CO2 (mitochondrially encoded cytochrome c oxidase II)
- NGF (nerve growth factor)
- PTGS2 (prostaglandin-endoperoxide synthase 2)
- TLR4 (toll like receptor 4)
- TNF (tumor necrosis factor)
- MTCO2P12 (MT-CO2 pseudogene 12)
- CDKN2A (cyclin dependent kinase inhibitor 2A)
- CTH (cystathionine gamma-lyase)
- IL6 (interleukin 6)
- IL10 (interleukin 10)
- SLC2A1 (solute carrier family 2 member 1)
- TRPV1 (transient receptor potential cation channel subfamily V member 1)
- SQSTM1 (sequestosome 1)
- ACHE (acetylcholinesterase (Yt blood group))
- AIF1 (allograft inflammatory factor 1)
- ALOX5 (arachidonate 5-lipoxygenase)
- CASP8 (caspase 8)
- CAT (catalase)
- CNR2 (cannabinoid receptor 2)
- CREB1 (cAMP responsive element binding protein 1)
- EMP1 (epithelial membrane protein 1)
- ERBB2 (erb-b2 receptor tyrosine kinase 2)
- CBLIF (cobalamin binding intrinsic factor)
- CXCL1 (C-X-C motif chemokine ligand 1)
- NRG1 (neuregulin 1)
- IFIT3 (interferon induced protein with tetratricopeptide repeats 3)
- IFNG (interferon gamma)
- IL1B (interleukin 1 beta)
- IL4 (interleukin 4)
- IL15 (interleukin 15)
- IL17A (interleukin 17A)
- IMPA1 (inositol monophosphatase 1)
- IREB2 (iron responsive element binding protein 2)
- KDR (kinase insert domain receptor)
- MBL2 (mannose binding lectin 2)
- MECP2 (methyl-CpG binding protein 2)
- CXCL9 (C-X-C motif chemokine ligand 9)
- NAGLU (N-acetyl-alpha-glucosaminidase)
- SERPINE1 (serpin family E member 1)
- SERPINB2 (serpin family B member 2)
- PIK3CA (phosphatidylinositol-4,5-bisphosphate 3-kinase catalytic subunit alpha)
- PIK3CB (phosphatidylinositol-4,5-bisphosphate 3-kinase catalytic subunit beta)
- PIK3CD (phosphatidylinositol-4,5-bisphosphate 3-kinase catalytic subunit delta)
- PIK3CG (phosphatidylinositol-4,5-bisphosphate 3-kinase catalytic subunit gamma)
- POU5F1 (POU class 5 homeobox 1)
- PRKAA1 (protein kinase AMP-activated catalytic subunit alpha 1)
- PRKAA2 (protein kinase AMP-activated catalytic subunit alpha 2)
- PRKAB1 (protein kinase AMP-activated non-catalytic subunit beta 1)
- HTRA1 (HtrA serine peptidase 1)
- PRTN3 (proteinase 3)
- PTX3 (pentraxin 3)
- RELA (RELA proto-oncogene, NF-kB subunit)
- RELB (RELB proto-oncogene, NF-kB subunit)
- RRM2 (ribonucleotide reductase regulatory subunit M2)
- S100A9 (S100 calcium binding protein A9)
- SCN7A (sodium voltage-gated channel alpha subunit 7)
- CCL2 (C-C motif chemokine ligand 2)
- CXCL12 (C-X-C motif chemokine ligand 12)
- SLC8A1 (solute carrier family 8 member A1)
- SLC22A3 (solute carrier family 22 member 3)
- SYT1 (synaptotagmin 1)
- TAT (tyrosine aminotransferase)
- TLR5 (toll like receptor 5)
- TNFRSF1A (TNF receptor superfamily member 1A)
- TP53 (tumor protein p53)
- VEGFA (vascular endothelial growth factor A)
- VIP (vasoactive intestinal peptide)
- ARHGEF5 (Rho guanine nucleotide exchange factor 5)
- TRPA1 (transient receptor potential cation channel subfamily A member 1)
- PRDX6 (peroxiredoxin 6)
- PIEZO1 (piezo type mechanosensitive ion channel component 1 (Er blood group))
- CDK2AP2 (cyclin dependent kinase 2 associated protein 2)
- FST (follistatin)
- IGF2BP1 (insulin like growth factor 2 mRNA binding protein 1)
- OGA (O-GlcNAcase)
- SUB1 (SUB1 regulator of transcription)
- STIP1 (stress induced phosphoprotein 1)
- RPP14 (ribonuclease P/MRP subunit p14)
- RASSF1 (Ras association domain family member 1)
- KDM6B (lysine demethylase 6B)
- SUMF2 (sulfatase modifying factor 2)
- SYF2 (SYF2 pre-mRNA splicing factor)
- LAMTOR2 (late endosomal/lysosomal adaptor, MAPK and MTOR activator 2)
- NOP53 (NOP53 ribosome biogenesis factor)
- MBL3P (mannose-binding lectin family member 3, pseudogene)
- TLR7 (toll like receptor 7)
- NBAS (NBAS subunit of NRZ tethering complex)
- SF3B6 (splicing factor 3b subunit 6)
- TRPV4 (transient receptor potential cation channel subfamily V member 4)
- GORASP1 (golgi reassembly stacking protein 1)
- WNK1 (WNK lysine deficient protein kinase 1)
- HM13 (histocompatibility minor 13)
- SFXN1 (sideroflexin 1)
- REG3G (regenerating family member 3 gamma)
- UPRT (uracil phosphoribosyltransferase homolog)
- IMMP1L (inner mitochondrial membrane peptidase subunit 1)
- CENPV (centromere protein V)
- POU5F1P3 (POU class 5 homeobox 1 pseudogene 3)
- POU5F1P4 (POU class 5 homeobox 1 pseudogene 4)
- MIR92B (microRNA 92b)
- AFA1 (Alopecia, androgenetic)
- AD11 (Alzheimer disease-11)
- H3P7 (H3 histone pseudogene 7)
- H3P8 (H3 histone pseudogene 8)
- H3P10 (H3 histone pseudogene 10)

UMLS: C0600041
